# triokinase activity

Organism: Dictyostelium discoideum
Source: Gene Ontology annotations
Aspect: molecular function
Evidence codes: IEA electronic annotation

Catalysis of the reaction: D-glyceraldehyde + ATP = D-glyceraldehyde 3-phosphate + ADP + 2 H+.

Genes annotated directly (1):
- dhak (dihydroxyacetone kinase): enables, IEA

Identifier: GO:0050354
Parent terms: is a kinase activity; is a phosphotransferase activity, alcohol group as acceptor
